Gene list: Conn Syndrome
Species: Homo sapiens
Database: Enrichr library DisGeNET
Set type: genes associated with a disease
Resource: https://www.disgenet.org

Genes (58):
- ADD1 (adducin 1)
- ADIPOQ (adiponectin, C1Q and collagen domain containing)
- AGT (angiotensinogen)
- ARMC5 (armadillo repeat containing 5)
- ATP1A1 (ATPase Na+/K+ transporting subunit alpha 1)
- ATP2B3 (ATPase plasma membrane Ca2+ transporting 3)
- ATP6AP2 (ATPase H+ transporting accessory protein 2)
- AVP (arginine vasopressin)
- CACNA1D (calcium voltage-gated channel subunit alpha1 D)
- CACNA1H (calcium voltage-gated channel subunit alpha1 H)
- CD44 (CD44 molecule (IN blood group))
- CD5L (CD5 molecule like)
- CD69 (CD69 molecule)
- CDKN1C (cyclin dependent kinase inhibitor 1C)
- CLCN2 (chloride voltage-gated channel 2)
- CLCNKB (chloride voltage-gated channel Kb)
- CPA1 (carboxypeptidase A1)
- CYP11B1 (cytochrome P450 family 11 subfamily B member 1)
- CYP11B2 (cytochrome P450 family 11 subfamily B member 2)
- CYP17A1 (cytochrome P450 family 17 subfamily A member 1)
- CYP21A2 (cytochrome P450 family 21 subfamily A member 2)
- CYP4F3 (cytochrome P450 family 4 subfamily F member 3)
- DNMT1 (DNA methyltransferase 1)
- EDN1 (endothelin 1)
- ENPEP (glutamyl aminopeptidase)
- FLNB (filamin B)
- GNRH1 (gonadotropin releasing hormone 1)
- GNRHR (gonadotropin releasing hormone receptor)
- HSD3B2 (hydroxy-delta-5-steroid dehydrogenase, 3 beta- and steroid delta-isomerase 2)
- IGF2 (insulin like growth factor 2)
- KCNA3 (potassium voltage-gated channel subfamily A member 3)
- KCNH2 (potassium voltage-gated channel subfamily H member 2)
- KCNJ5 (potassium inwardly rectifying channel subfamily J member 5)
- KCNK3 (potassium two pore domain channel subfamily K member 3)
- KCNK5 (potassium two pore domain channel subfamily K member 5)
- KCNK9 (potassium two pore domain channel subfamily K member 9)
- KCNMA1 (potassium calcium-activated channel subfamily M alpha 1)
- KNG1 (kininogen 1)
- LHCGR (luteinizing hormone/choriogonadotropin receptor)
- LRIT1 (leucine rich repeat, Ig-like and transmembrane domains 1)
- MAPK3 (mitogen-activated protein kinase 3)
- MIR375 (microRNA 375)
- MTDH (metadherin)
- NCAM1 (neural cell adhesion molecule 1)
- NLRP3 (NLR family pyrin domain containing 3)
- NR3C2 (nuclear receptor subfamily 3 group C member 2)
- NR5A1 (nuclear receptor subfamily 5 group A member 1)
- PAM (peptidylglycine alpha-amidating monooxygenase)
- PCP4 (Purkinje cell protein 4)
- POMC (proopiomelanocortin)
- REN (renin)
- SEMA6A (semaphorin 6A)
- SERPINE1 (serpin family E member 1)
- SHCBP1 (SHC binding and spindle associated 1)
- SLC12A3 (solute carrier family 12 member 3)
- SLC26A2 (solute carrier family 26 member 2)
- TP53 (tumor protein p53)
- UTS2 (urotensin 2)
